Organism: Rattus norvegicus
Source: Gene Ontology annotations
Aspect: biological process
Evidence codes: IBA biological aspect of ancestor; IEA electronic annotation; ISO sequence orthology; ISS sequence or structural similarity

Genes annotated directly (5):
- Camp (cathelicidin antimicrobial peptide): involved in, ISO
- Lyc2 (lysozyme C type 2): involved in, IEA
- Lyzl1 (lysozyme-like 1): involved in, IEA
- Lyzl6 (lysozyme-like 6): involved in, IEA
- Ninj1 (ninjurin 1): involved in, ISS; IBA; IEA; ISO

Shown not to apply (1):
- Ninj2 (ninjurin 2): involved in, ISO

Further genes annotated to more specific terms (5):
- Gbp2 (guanylate binding protein 2)
- Gbp7 (guanylate binding protein 7)
- Gbp4 (guanylate binding protein 4)
- Gbp5 (guanylate binding protein 5)
- Gbp1 (guanylate binding protein 1)

GO term: cytolysis
The rupture of cell membranes and the loss of cytoplasm.
Identifier: GO:0019835
Parent terms: is a cellular process
Child terms with annotated genes: cytolysis in another organism (5)
